eisosomes present in decreased numbers
Schizosaccharomyces pombe, PomBase single-locus phenotype annotations

A physical cellular phenotype observed in the vegetative growth phase of the life cycle in which cells contain fewer eisosomes than normal.

Identifier: FYPO:0007263
Synonyms: decreased eisosome number; decreased number of eisosomes present; eisosomes present in decreased numbers during vegetative growth; eisosomes present in reduced numbers; fewer eisosomes present
Parent terms: is a abnormal eisosome

Genes whose perturbation gives this phenotype (1):
- sty1 (mitogen-activated protein kinase Sty1): sty1delta (deletion, microscopy) PMID:32023460
